regulation of intracellular mRNA localization
Sus scrofa, Gene Ontology annotations

Any process that modulates the frequency, rate or extent of intracellular mRNA localization.

Identifier: GO:1904580
Synonyms: regulation of establishment and maintenance of intracellular RNA localization; regulation of intracellular mRNA localisation; regulation of mRNA localization, intracellular
Parent terms: is a regulation of localization
Regulates: regulates intracellular mRNA localization
Aspect: biological process
Evidence codes: IEA electronic annotation

Genes annotated directly (1):
- PPP1R21 (protein phosphatase 1 regulatory subunit 21): involved in, IEA
